# endosome

Organism: Xenopus tropicalis
Source: Gene Ontology annotations
Aspect: cellular component
Further genes annotated only to more specific terms: 375
Evidence codes: IBA biological aspect of ancestor; IEA electronic annotation; ISS sequence or structural similarity

A vacuole to which materials ingested by endocytosis are delivered.

Genes annotated directly (6):
- grb2 (growth factor receptor bound protein 2): located in, ISS; IEA
- marchf3 (membrane associated ring-CH-type finger 3): located in, ISS
- pi4k2a (phosphatidylinositol 4-kinase type 2 alpha): located in, ISS; IEA | is active in, IBA
- rab11fip4 (RAB11 family interacting protein 4 (class II)): located in, ISS
- tnfaip1 (TNF alpha induced protein 1): located in, ISS; IEA
- vps26a (VPS26 retromer complex component A): located in, ISS | is active in, IBA

Genes annotated directly: located in, IEA (64):
tlr8, vps35, vps8, abcb6, pcsk9, cdh1, zfyve16, tlr7, zfyve9, atp7a, pga4, rab4b, flot2, cdkn1b, rab35, oprm1, rab5c, usp8, gapvd1, tlr9, cubn, chmp1b, znrf1, fgfr4, tsg101,
entr1, m6pr, vamp4, ankrd13a, birc6, ubap1, laptm4b, appl2, snx17, ehbp1l1, flot1, LOC100490322, vps36, traf3, lpar1, ptp4a1, rnf167, ankrd13b, znrf2, LOC100495962, vma22, LOC101732307, kdr, sppl2b, rab35l,
tollip, rnf13, XB964428, sla, lpar2, ehbp1, LOC100493461, tnk2, ap3d1, pdcd6, pgc.3, vps28, ptp4a2, rassf10

Genes annotated directly: located in, IEA | is active in, IBA (9):
- ctse (cathepsin E)
- ociad1 (OCIA domain containing 1)
- ptpn23 (protein tyrosine phosphatase, non-receptor type 23)
- snx10 (sorting nexin 10)
- snx11 (sorting nexin 11)
- vps11 (VPS11, CORVET/HOPS core subunit)
- vps26b (VPS26 retromer complex component B)
- vps26c (VPS26 endosomal protein sorting factor C)
- vps35l (VPS35 endosomal protein sorting factor like)

Genes annotated directly: is active in, IBA (73):
- rab8a (RAB8A, member RAS oncogene family)
- rab13 (RAB13, member RAS oncogene family)
- pi4k2b (phosphatidylinositol 4-kinase type 2 beta)
- epn2 (epsin2)
- clint1 (clathrin interactor 1)
- snx5 (sorting nexin 5)
- tom1 (target of myb1 membrane trafficking protein)
- rab40c (RAB40C, member RAS oncogene family)
- atp9b (ATPase, class II, type 9B)
- rab8b (RAB8B, member RAS oncogene family)
- astn2 (astrotactin 2)
- steap1 (six transmembrane epithelial antigen of the prostate 1)
- pdcd6ip (programmed cell death 6 interacting protein)
- stambpl1 (STAM binding protein like 1)
- rab11fip2 (RAB11 family interacting protein 2 (class I))
- LOC101733659
- LOC100489151 (G-protein coupled receptor 61)
- washc5 (WASH complex subunit 5)
- dop1a (DOP1 leucine zipper like protein A)
- vps18 (VPS18, CORVET/HOPS core subunit)
- vps4a (vacuolar protein sorting 4 homolog A)
- bace2 (beta-secretase 2)
- epn3 (epsin 3)
- vps4b (vacuolar protein sorting 4 homolog B)
- clvs2 (clavesin 2)
- rab33a (RAB33A, member RAS oncogene family)
- stambp (STAM binding protein)
- tom1l1 (target of myb1 like 1 membrane trafficking protein)
- tom1l2 (target of myb1 like 2 membrane trafficking protein)
- rab33b (RAB33B, member RAS oncogene family)
- nsg1 (neuronal vesicle trafficking associated 1)
- MGC147475 (uncharacterized protein MGC147475)
- uvrag (UV radiation resistance associated)
- rab12 (RAB12, member RAS oncogene family)
- LOC100492077 (uncharacterized LOC100492077)
- vps16 (VPS16, CORVET/HOPS core subunit)
- atp9a (ATPase, class II, type 9A)
- rab3d (RAB3D, member RAS oncogene family)
- c1h9orf72 (chromosome 1 C9orf72 homolog)
- dop1b (DOP1 leucine zipper like protein B)
- grm2 (glutamate receptor, metabotropic 2)
- pik3c3 (phosphatidylinositol 3-kinase catalytic subunit type 3)
- rab3c (RAB3C, member RAS oncogene family)
- rab23 (RAB23, member RAS oncogene family)
- rab26 (RAB26, member RAS oncogene family)
- astn1 (astrotactin 1)
- rab27a (RAB27A, member RAS oncogene family)
- rab27b (RAB27B, member RAS oncogene family)
- bace1 (beta-site APP-cleaving enzyme 1)
- rab5d (RAB5D, member RAS oncogene family)
- rab28 (RAB28, member RAS oncogene family)
- steap3 (STEAP3 metalloreductase)
- pacsin2 (protein kinase C and casein kinase substrate in neurons 2)
- rab40b (RAB40B, member RAS oncogene family)
- ap1ar (adaptor related protein complex 1 associated regulatory protein)
- pacsin3 (protein kinase C and casein kinase substrate in neurons 3)
- clvs1 (clavesin 1)
- steap4 (STEAP4 metalloreductase, gene 1)
- lrpap1 (LDL receptor related protein associated protein 1)
- unc93b1 (unc-93 homolog B1, TLR signaling regulator)
- rab37 (RAB37, member RAS oncogene family)
- snx6 (sorting nexin 6)
- rab3b (RAB3B, member RAS oncogene family)
- prss16 (serine protease 16)
- pacsin1 (protein kinase C and casein kinase substrate in neurons 1)
- arrdc3 (arrestin domain containing 3)
- steap4.2 (STEAP4 metalloreductase, gene 2)
- gpr61 (G protein-coupled receptor 61)
- commd1 (copper metabolism domain containing 1)
- nsg2 (neuronal vesicle trafficking associated 2)
- washc4 (WASH complex subunit 4)
- leprot (leptin receptor overlapping transcript)
- vps29 (VPS29 retromer complex component)

Identifier: GO:0005768
Parent terms: is a cytoplasmic vesicle; part of endomembrane system
Child terms with annotated genes: early endosome (171); late endosome (161); endosome membrane (286); endosome lumen (1); CORVET complex (5); endolysosome (3); ESCRT complex (22); recycling endosome (101); tubular endosome (1); presynaptic endosome (2); postsynaptic endosome (3); TRAPPII protein complex (3)
